Gene set: EGFR -> NCOR2 Signaling
Species: Homo sapiens
Database: Enrichr library Elsevier Pathway Collection
Set type: genes taking part in a curated pathway
Resource: http://www.transgene.ru/disease-pathways/

Genes (28):
SOS1, PDPK1, RASGRP1, NRG1, EGFR, HBEGF, SRC, RAF1, NRG3, GAB1, TGFA, RAC1, VAV2, PLCG1, GRB2, ITPR1, MAP2K1, RASGRF1, AREG, CDC42, EREG, PAK1, PTK2B, SHC1, BTC,
NCOR2, EGF, MAP3K1
